# GO0019901 protein kinase binding

Organism: Homo sapiens
Source: miEAA, miRWalk GO mature

microRNAs (249):
hsa-miR-204-5p, hsa-miR-101-3p, hsa-mir-106a, hsa-miR-877-5p, hsa-miR-380-5p, hsa-miR-34b-3p, hsa-miR-302c-3p, hsa-miR-205-5p, hsa-miR-644a, hsa-miR-32-5p, hsa-miR-497-5p, hsa-miR-148a-3p, hsa-miR-500a-3p, hsa-miR-20a-5p, hsa-miR-106b-5p, hsa-miR-17-5p, hsa-miR-338-3p, hsa-miR-24-3p, hsa-miR-501-5p, hsa-miR-605-5p, hsa-miR-34c-5p, hsa-miR-29a-3p, hsa-miR-302a-3p, hsa-miR-181b-5p, hsa-miR-217-5p,
hsa-miR-1226-3p, hsa-miR-137-3p, hsa-miR-9-5p, hsa-miR-193b-3p, hsa-miR-744-5p, hsa-miR-29c-3p, hsa-let-7a-5p, hsa-miR-30c-5p, hsa-miR-1229-3p, hsa-miR-505-3p, hsa-miR-346, hsa-miR-877-3p, hsa-miR-532-3p, hsa-miR-423-3p, hsa-miR-625-5p, hsa-miR-92b-3p, hsa-miR-200b-3p, hsa-miR-1285-3p, hsa-miR-29b-3p, hsa-miR-18a-3p, hsa-miR-191-3p, hsa-miR-92a-3p, hsa-miR-126-3p, hsa-miR-301a-3p, hsa-miR-206,
hsa-miR-375-3p, hsa-miR-27b-3p, hsa-miR-128-3p, hsa-miR-222-3p, hsa-miR-383-5p, hsa-miR-15a-5p, hsa-miR-335-5p, hsa-miR-212-3p, hsa-miR-182-3p, hsa-miR-218-5p, hsa-miR-615-3p, hsa-miR-590-3p, hsa-miR-296-5p, hsa-miR-194-5p, hsa-miR-339-5p, hsa-miR-874-3p, hsa-miR-181d-5p, hsa-miR-361-3p, hsa-miR-454-5p, hsa-miR-337-3p, hsa-miR-378a-5p, hsa-miR-138-5p, hsa-miR-22-3p, hsa-miR-330-3p, hsa-miR-140-5p,
hsa-miR-195-5p, hsa-miR-134-5p, hsa-miR-424-5p, hsa-miR-26b-5p, hsa-miR-499a-5p, hsa-miR-133b, hsa-miR-340-3p, hsa-miR-16-5p, hsa-miR-433-3p, hsa-miR-153-3p, hsa-miR-449a, hsa-miR-30b-5p, hsa-let-7b, hsa-mir-106b, hsa-miR-144-3p, hsa-miR-199a-3p, hsa-miR-125b-5p, hsa-miR-155-5p, hsa-miR-26a-2-3p, hsa-miR-30d-5p, hsa-miR-145-5p, hsa-miR-124-3p, hsa-miR-224-5p, hsa-miR-146a-5p, hsa-miR-342-3p,
hsa-miR-100-5p, hsa-miR-34b-5p, hsa-miR-425-5p, hsa-miR-455-3p, hsa-miR-27b-5p, hsa-miR-150-5p, hsa-miR-106b-3p, hsa-miR-122-5p, hsa-miR-3176, hsa-miR-148b-3p, hsa-let-7e-5p, hsa-miR-135a-5p, hsa-miR-1295a, hsa-miR-17-3p, hsa-miR-326, hsa-miR-484, hsa-miR-125a-5p, hsa-miR-589-5p, hsa-miR-7-5p, hsa-miR-30a-5p, hsa-miR-519b-3p, hsa-miR-149-5p, hsa-miR-1-3p, hsa-miR-1296-5p, hsa-miR-548b-3p,
hsa-miR-519a-3p, hsa-miR-21-5p, hsa-miR-302d-3p, hsa-miR-31-5p, hsa-let-7g-5p, hsa-miR-449b-5p, hsa-miR-130a-3p, hsa-miR-296-3p, hsa-miR-1260b, hsa-miR-216a-5p, hsa-miR-504-5p, hsa-miR-320c, hsa-miR-373-3p, hsa-miR-1301-3p, hsa-miR-133a-3p, hsa-miR-1303, hsa-miR-186-5p, hsa-miR-215-5p, hsa-mir-31, hsa-miR-520b-3p, hsa-miR-503-5p, hsa-miR-199b-5p, hsa-miR-214-3p, hsa-miR-598-3p, hsa-miR-185-5p,
hsa-miR-16-1-3p, hsa-miR-20b-5p, hsa-miR-19b-3p, hsa-miR-93-3p, hsa-miR-30e-3p, hsa-miR-494-3p, hsa-miR-4284, hsa-miR-3605-3p, hsa-miR-28-5p, hsa-miR-25-3p, hsa-mir-491, hsa-miR-3200-3p, hsa-miR-34a-5p, hsa-miR-491-5p, hsa-miR-15b-5p, hsa-miR-608, hsa-miR-374b-5p, hsa-miR-200a-3p, hsa-miR-365a-3p, hsa-miR-33a-5p, hsa-miR-27a-3p, hsa-miR-196b-5p, hsa-miR-141-3p, hsa-miR-181c-5p, hsa-miR-221-3p,
hsa-miR-98-5p, hsa-miR-135b-5p, hsa-let-7d-5p, hsa-miR-940, hsa-miR-421, hsa-miR-18a-5p, hsa-miR-324-3p, hsa-miR-340-5p, hsa-miR-200c-3p, hsa-miR-379-5p, hsa-miR-181a-5p, hsa-miR-23a-3p, hsa-miR-99b-3p, hsa-miR-330-5p, hsa-miR-198, hsa-miR-454-3p, hsa-miR-652-3p, hsa-miR-769-5p, hsa-miR-151a-3p, hsa-miR-542-3p, hsa-miR-548a-3p, hsa-miR-193a-5p, hsa-miR-23b-3p, hsa-miR-423-5p, hsa-miR-378a-3p,
hsa-let-7i-5p, hsa-miR-769-3p, hsa-miR-193a-3p, hsa-miR-197-3p, hsa-miR-1307-3p, hsa-miR-935, hsa-miR-328-3p, hsa-let-7b-5p, hsa-miR-107, hsa-miR-182-5p, hsa-miR-93-5p, hsa-miR-342-5p, hsa-miR-223-3p, hsa-let-7f-5p, hsa-miR-377-3p, hsa-miR-19a-3p, hsa-miR-519d-3p, hsa-miR-10b-5p, hsa-miR-19b-1-5p, hsa-miR-99a-5p, hsa-miR-92a-1-5p, hsa-miR-196b-3p, hsa-miR-146b-5p, hsa-miR-320a-3p, hsa-miR-612,
hsa-miR-96-5p, hsa-let-7c-5p, hsa-miR-362-3p, hsa-miR-302b-3p, hsa-miR-331-3p, hsa-miR-550a-3p, hsa-miR-26a-5p, hsa-miR-132-3p, hsa-miR-183-5p, hsa-miR-9-3p, hsa-miR-10a-5p, hsa-miR-760, hsa-miR-103a-3p, hsa-miR-519c-3p, hsa-miR-192-5p, hsa-miR-485-5p, hsa-miR-210-3p, hsa-miR-142-3p, hsa-miR-199a-5p, hsa-miR-30a-3p, hsa-miR-324-5p, hsa-miR-429, hsa-miR-196a-5p, hsa-miR-30e-5p
